Organism: Homo sapiens
Source: miEAA, miRBase Seed family mature

microRNAs (1):
hsa-miR-4424

microRNA set: GAGUUAA
